Organism: Caenorhabditis elegans
Source: Gene Ontology annotations
Aspect: biological process
Evidence codes: IMP mutant phenotype

Genes annotated directly (1):
- pkc-1 (Protein kinase C;Protein kinase C-like 1B): involved in, IMP PMID:20089839

GO term: negative regulation of response to drug
Any process that stops, prevents or reduces the frequency, rate or extent of response to drug.
Identifier: GO:2001024
Parent terms: is a negative regulation of response to stimulus; is a regulation of response to drug
Regulates: negatively regulates response to xenobiotic stimulus
